positive regulation of cellular glucuronidation (GO:2001031)
Mus musculus, miEAA, GO Annotations indirect mature

microRNAs (7):
mmu-miR-3098-3p, mmu-miR-544-3p, mmu-miR-145a-5p, mmu-miR-143-3p, mmu-miR-1904, mmu-miR-741-3p, mmu-miR-712-5p
